Gene set: ALBINOIDISM, OCULOCUTANEOUS, AUTOSOMAL DOMINANT
Species: Homo sapiens
Database: Enrichr library DisGeNET
Set type: genes associated with a disease
Resource: https://www.disgenet.org

Genes (29):
- AP3B1 (adaptor related protein complex 3 subunit beta 1)
- DBH (dopamine beta-hydroxylase)
- DCT (dopachrome tautomerase)
- FSCN1 (fascin actin-bundling protein 1)
- GLI3 (GLI family zinc finger 3)
- GPR143 (G protein-coupled receptor 143)
- HPS1 (HPS1 biogenesis of lysosomal organelles complex 3 subunit 1)
- HPS3 (HPS3 biogenesis of lysosomal organelles complex 2 subunit 1)
- HPS5 (HPS5 biogenesis of lysosomal organelles complex 2 subunit 2)
- KITLG (KIT ligand)
- MC1R (melanocortin 1 receptor)
- MITF (melanocyte inducing transcription factor)
- MLANA (melan-A)
- MLPH (melanophilin)
- MYO5A (myosin VA)
- OCA2 (OCA2 melanosomal transmembrane protein)
- POFUT1 (protein O-fucosyltransferase 1)
- RAB27A (RAB27A, member RAS oncogene family)
- RAB38 (RAB38, member RAS oncogene family)
- RANBP2 (RAN binding protein 2)
- RPE (ribulose-5-phosphate-3-epimerase)
- RTL1 (retrotransposon Gag like 1)
- SLC45A2 (solute carrier family 45 member 2)
- SOX10 (SRY-box transcription factor 10)
- TRP-AGG2-6 (tRNA-Pro (anticodon AGG) 2-6)
- TYR (tyrosinase)
- TYRP1 (tyrosinase related protein 1)
- UBE3A (ubiquitin protein ligase E3A)
- ZEB2 (zinc finger E-box binding homeobox 2)
